Curated Gene Ontology annotations of one organism
Evidence codes: ISS sequence or structural similarity

cardiolipin binding (molecular function, GO:1901612)
- UCP1 (Mitochondrial brown fat uncoupling protein 1): enables, ISS

long-chain fatty acid binding (molecular function, GO:0036041)
- UCP1: enables, ISS

oxidative phosphorylation uncoupler activity (molecular function, GO:0017077)
- UCP1: enables, ISS

purine ribonucleotide binding (molecular function, GO:0032555)
- UCP1: enables, ISS

mitochondrial inner membrane (cellular component, GO:0005743)
- UCP1: located in, ISS

adaptive thermogenesis (biological process, GO:1990845)
- UCP1: involved in, ISS

cellular response to fatty acid (biological process, GO:0071398)
- UCP1: involved in, ISS

cellular response to hormone stimulus (biological process, GO:0032870)
- UCP1: involved in, ISS

cellular response to reactive oxygen species (biological process, GO:0034614)
- UCP1: involved in, ISS

mitochondrial transmembrane transport (biological process, GO:1990542)
- UCP1: involved in, ISS

proton transmembrane transport (biological process, GO:1902600)
- UCP1: involved in, ISS

regulation of reactive oxygen species biosynthetic process (biological process, GO:1903426)
- UCP1: involved in, ISS

response to nutrient levels (biological process, GO:0031667)
- UCP1: involved in, ISS

response to temperature stimulus (biological process, GO:0009266)
- UCP1: involved in, ISS

Organism: Dicrostonyx groenlandicus
